# stereocilia tip-link density

Organism: Gallus gallus
Source: Gene Ontology annotations
Aspect: cellular component
Evidence codes: IEA electronic annotation

An electron-dense plaque at either end of a stereocilia tip link that provides the anchor in the stereocilia membrane.

Genes annotated directly (1):
- DIAPH3 (diaphanous related formin 3): is active in, IEA

Identifier: GO:1990427
Parent terms: is a cellular anatomical structure; part of stereocilia tip link; part of cell projection
